IL3 PATHWAY
Homo sapiens, PTMsigDB

Category: NetPath pathway sites

Proteins with sites that go up (7):
- AKT1 (AKT serine/threonine kinase 1): S473 up
- BAD (BCL2 associated agonist of cell death): S75 up; S99 up
- BCL2 (BCL2 apoptosis regulator): S70 up
- FOXO1 (forkhead box O1): S256 up
- PIK3CD (phosphatidylinositol-4,5-bisphosphate 3-kinase catalytic subunit delta): S1039 up
- PXN (paxillin): Y118 up; Y31 up
- RAF1 (Raf-1 proto-oncogene, serine/threonine kinase): S497 up; S619 up
